Set: posterior lateral line development
Species: Danio rerio
Database: FishEnrichr library Phenotype GeneRIF Predicted zscore
Set type: genes predicted for the term from their co-expression with genes already linked to it

Genes (59):
- abrab (actin binding Rho activating protein b)
- calcr (calcitonin receptor)
- camk1gb (calcium/calmodulin dependent protein kinase IGb)
- cc2d2a (coiled-coil and C2 domain containing 2A)
- chrna6 (cholinergic receptor, nicotinic, alpha 6)
- cnr2 (cannabinoid receptor 2)
- csrp1a (cysteine and glycine rich protein 1a)
- cxcr2 (C-X-C motif chemokine receptor 2)
- ddc (dopa decarboxylase)
- dhh (desert hedgehog signaling molecule)
- draxina (dorsal inhibitory axon guidance protein a)
- egfra (epidermal growth factor receptor a (erythroblastic leukemia viral (v-erb-b) oncogene homolog, avian))
- elovl4b (ELOVL fatty acid elongase 4b)
- en1a (engrailed homeobox 1a)
- fgf23 (fibroblast growth factor 23)
- fosab (Fos proto-oncogene, AP-1 transcription factor subunit b)
- gatd3l (glutamine amidotransferase class 1 domain containing 3, like)
- gcgrb (glucagon receptor b)
- gjd2b (gap junction protein delta 2b)
- gnb5b (G protein subunit beta 5b)
- guca1ab.1 (guanylate cyclase activator 1Ab.1)
- hnf1ba (HNF1 homeobox Ba)
- hs3st3l (heparan sulfate (glucosamine) 3-O-sulfotransferase 3-like)
- il6st (interleukin 6 cytokine family signal transduce)
- inaa (internexin neuronal intermediate filament protein, alpha a)
- kcnip3b (potassium voltage-gated channel interacting protein 3b)
- kitlga (kit ligand a)
- ldb2a (LIM domain binding 2a)
- lrp2a (low density lipoprotein receptor-related protein 2a)
- mtf1 (metal-regulatory transcription factor 1)
- mul2 (mitochondrial E3 ubiquitin protein ligase 2)
- myog (myogenin)
- ndrg1b (N-myc downstream regulated 1b)
- nme2a (NME/NM23 nucleoside diphosphate kinase 2a)
- nrl (neural retina leucine zipper)
- opn1lw1 (opsin 1 (cone pigments), long-wave-sensitive, 1)
- opn1sw2 (opsin 1 (cone pigments), short-wave-sensitive 2)
- opn4.1 (opsin 4.1)
- pdgfrb (platelet-derived growth factor receptor, beta polypeptide)
- pkd2 (polycystic kidney disease 2)
- rbp3 (retinol binding protein 3)
- reep6 (receptor accessory protein 6)
- ren (renin)
- rho (rhodopsin)
- rhol (rhodopsin, like)
- rxfp1 (relaxin family peptide receptor 1)
- scube1 (signal peptide, CUB domain, EGF-like 1)
- sema6d (semaphorin 6D)
- sim1a (SIM bHLH transcription factor 1a)
- six7 (SIX homeobox 7)
- slc12a3 (solute carrier family 12 member 3)
- slc26a6l1 (solute carrier family 26 member 6, like 1)
- slc4a2a (solute carrier family 4 member 2a)
- smad3a (SMAD family member 3a)
- smad7 (SMAD family member 7)
- spred2b (sprouty related EVH1 domain containing 2b)
- tfpi2 (tissue factor pathway inhibitor 2)
- tnfrsf1a (tumor necrosis factor receptor superfamily, member 1a)
- zbtb16a (zinc finger and BTB domain containing 16a)
